Organism: Rattus norvegicus
Source: miEAA, Published expressed tissue mature

microRNAs (266):
rno-miR-376c-3p, rno-miR-3085, rno-miR-181a-5p, rno-miR-133b-3p, rno-miR-203a-3p, rno-miR-10a-5p, rno-miR-148b-3p, rno-miR-411-5p, rno-miR-107-3p, rno-miR-196c-5p, rno-miR-298-5p, rno-miR-22-5p, rno-miR-129-2-3p, rno-miR-352, rno-miR-23a-3p, rno-miR-742-3p, rno-miR-299a-5p, rno-miR-30a-5p, rno-miR-322-5p, rno-miR-219a-5p, rno-miR-378a-3p, rno-miR-331-3p, rno-miR-652-5p, rno-miR-3588, rno-miR-193a-3p,
rno-miR-199a-5p, rno-miR-423-5p, rno-miR-743a-3p, rno-miR-290, rno-miR-181d-5p, rno-miR-98-5p, rno-miR-196a-5p, rno-miR-190a-5p, rno-miR-362-3p, rno-miR-369-5p, rno-miR-1224, rno-miR-24-2-5p, rno-miR-872-5p, rno-miR-208a-5p, rno-miR-128-3p, rno-miR-106b-5p, rno-miR-222-3p, rno-miR-143-5p, rno-miR-466b-5p, rno-miR-664-3p, rno-miR-146a-5p, rno-miR-129-1-3p, rno-miR-3580-3p, rno-miR-495, rno-miR-362-5p,
rno-miR-34a-5p, rno-miR-93-5p, rno-let-7d, rno-miR-126a-5p, rno-miR-471-5p, rno-miR-3562, rno-miR-1249, rno-miR-30b-3p, rno-miR-145-5p, rno-miR-1-5p, rno-miR-224-5p, rno-miR-19a-3p, rno-miR-101b-3p, rno-miR-494-3p, rno-let-7b, rno-miR-1-3p, rno-miR-23b-3p, rno-let-7i, rno-miR-2985, rno-miR-497-5p, rno-miR-196b-5p, rno-miR-7a-1-3p, rno-miR-191a-3p, rno-miR-146b-5p, rno-miR-3547,
rno-miR-365-3p, rno-miR-3593-3p, rno-miR-30e-5p, rno-miR-652-3p, rno-miR-15b-3p, rno-miR-539-5p, rno-miR-211-3p, rno-miR-181c-5p, rno-miR-136-5p, rno-miR-136-3p, rno-miR-455-3p, rno-miR-542-3p, rno-miR-194-5p, rno-miR-125b-5p, rno-let-7a-1-3p, rno-miR-96-5p, rno-miR-300-3p, rno-miR-212-3p, rno-miR-28-5p, rno-miR-140-5p, rno-miR-92a-3p, rno-miR-322-3p, rno-miR-382-5p, rno-miR-500-3p, rno-miR-183-5p,
rno-miR-18a-5p, rno-miR-152-3p, rno-miR-24-3p, rno-miR-20a-5p, rno-miR-30a-3p, rno-miR-345-5p, rno-miR-190a-3p, rno-miR-200c-3p, rno-miR-324-3p, rno-miR-34c-5p, rno-miR-342-3p, rno-miR-883-3p, rno-miR-483-3p, rno-miR-743b-3p, rno-miR-210-3p, rno-miR-200a-3p, rno-miR-218a-5p, rno-let-7d-3p, rno-miR-9a-3p, rno-miR-598-3p, rno-miR-135a-5p, rno-miR-130b-3p, rno-miR-206-3p, rno-miR-7b, rno-miR-21-5p,
rno-miR-30c-1-3p, rno-miR-30b-5p, rno-miR-30d-5p, rno-miR-141-3p, rno-miR-181a-1-3p, rno-miR-3558-3p, rno-let-7c-5p, rno-miR-202-3p, rno-miR-411-3p, rno-miR-133a-5p, rno-miR-27b-3p, rno-miR-30e-3p, rno-miR-223-3p, rno-miR-29a-5p, rno-miR-376a-3p, rno-miR-547-3p, rno-miR-99a-5p, rno-miR-139-5p, rno-miR-421-3p, rno-miR-320-3p, rno-miR-127-3p, rno-miR-185-5p, rno-miR-296-5p, rno-let-7c-1-3p, rno-miR-181b-5p,
rno-miR-542-5p, rno-miR-376b-5p, rno-miR-409a-3p, rno-miR-499-5p, rno-miR-328a-3p, rno-miR-26b-5p, rno-miR-3549, rno-miR-466b-2-3p, rno-miR-340-5p, rno-miR-188-5p, rno-miR-30c-2-3p, rno-miR-92b-3p, rno-miR-211-5p, rno-miR-29a-3p, rno-miR-381-5p, rno-miR-200b-5p, rno-miR-466b-3p, rno-miR-328a-5p, rno-miR-450a-5p, rno-miR-451-5p, rno-miR-361-5p, rno-miR-329-3p, rno-miR-201-5p, rno-miR-3585-5p, rno-let-7a-5p,
rno-miR-142-5p, rno-miR-29b-3p, rno-miR-434-3p, rno-miR-374-5p, rno-miR-125a-3p, rno-miR-182, rno-miR-667-3p, rno-miR-29c-5p, rno-miR-505-3p, rno-miR-15b-5p, rno-miR-103-3p, rno-miR-143-3p, rno-miR-582-3p, rno-miR-375-3p, rno-miR-3559-5p, rno-miR-741-3p, rno-miR-7a-5p, rno-miR-347, rno-miR-19b-3p, rno-miR-25-3p, rno-miR-221-3p, rno-miR-195-5p, rno-miR-429, rno-miR-324-5p, rno-miR-484,
rno-miR-532-3p, rno-miR-381-3p, rno-miR-10b-5p, rno-miR-3544, rno-miR-150-3p, rno-miR-1188-3p, rno-miR-326-3p, rno-miR-214-3p, rno-miR-154-5p, rno-miR-135b-5p, rno-miR-338-3p, rno-miR-327, rno-let-7e, rno-miR-17-5p, rno-let-7f-5p, rno-miR-150-5p, rno-miR-3573-3p, rno-miR-142-3p, rno-miR-30c-5p, rno-miR-532-5p, rno-miR-511-3p, rno-miR-200b-3p, rno-miR-140-3p, rno-miR-331-5p, rno-miR-20b-5p,
rno-miR-126a-3p, rno-miR-204-5p, rno-miR-100-5p, rno-miR-26a-5p, rno-miR-337-3p, rno-miR-425-5p, rno-miR-34b-5p, rno-miR-33-5p, rno-miR-130a-3p, rno-miR-674-3p, rno-miR-145-3p, rno-miR-378a-5p, rno-miR-27a-3p, rno-miR-1949, rno-miR-582-5p, rno-miR-301a-3p, rno-miR-200a-5p, rno-miR-340-3p, rno-miR-192-5p, rno-miR-133a-3p, rno-let-7b-3p, rno-miR-335, rno-miR-702-3p, rno-miR-99a-3p, rno-miR-16-5p,
rno-miR-672-5p, rno-miR-186-5p, rno-miR-483-5p, rno-miR-3584-5p, rno-miR-151-5p, rno-miR-199a-3p, rno-miR-9a-5p, rno-miR-101a-3p, rno-miR-139-3p, rno-miR-379-5p, rno-miR-363-3p, rno-miR-29c-3p, rno-miR-22-3p, rno-miR-125a-5p, rno-miR-205, rno-miR-99b-5p

microRNA set: Prostateother
